# tRNA export from nucleus (GO:0006409)

Organism: Saccharomyces cerevisiae
Source: YeastEnrichr library GO Biological Process 2018
Set type: genes annotated to a Gene Ontology biological process

Genes (15):
CEX1 LOS1 MSN5 NSP1 NUP116 NUP133 NUP145 NUP49 RNA1 SOL1 SOL2 TEF1 TEF2 UTP22 UTP8
